# negative regulation of receptor clustering

Organism: Caenorhabditis elegans
Source: Gene Ontology annotations
Aspect: biological process
Evidence codes: IMP mutant phenotype

Any process that stops, prevents or reduces the frequency, rate or extent of receptor clustering.

Genes annotated directly (1):
- nrx-1 (Neurexin-3-beta): involved in, IMP (occurs in GABAergic neuron; has input unc-49) PMID:26575289

Identifier: GO:1903910
Synonyms: down regulation of receptor clustering; down-regulation of receptor clustering; downregulation of receptor clustering
Parent terms: is a regulation of receptor clustering; is a negative regulation of protein localization to membrane
Regulates: negatively regulates receptor clustering
